regulation of paraxial mesodermal cell fate determination
Danio rerio, ZFIN single-gene phenotypes, by affected structure or process

Any process that modulates the frequency, rate or extent of paraxial mesoderm cell fate determination.

Identifier: GO:0048345
Parent terms: is a regulation of mesodermal cell fate determination
Regulates: regulates paraxial mesodermal cell fate determination
Aspect: biological process

Genes whose perturbation gives this phenotype (1):
- npas4l (neuronal PAS domain protein 4 like): (increased process quality) npas4l<bns423Tg/bns423Tg>; nkuasgfp1aTg ZDB-PUB-220901-7
